# GGGGGCG

Organism: Mus musculus
Source: miEAA, miRBase Seed family mature

microRNAs (1):
mmu-miR-6968-5p
